# COPII vesicle coat assembly

Organism: Gallus gallus
Source: Gene Ontology annotations
Aspect: biological process
Evidence codes: IBA biological aspect of ancestor; IEA electronic annotation

The addition of COPII proteins and adaptor proteins to ER membranes during the formation of transport vesicles, forming a vesicle coat.

Genes annotated directly (1):
- PEF1 (penta-EF-hand domain containing 1): involved in, IBA; IEA

Genes annotated directly: involved in, IEA (7):
CUL3 PREB SEC16A TFG PDCD6 LRRK2 MAPK15

Identifier: GO:0048208
Synonyms: COPII coating of ER-derived vesicle; COPII vesicle coat formation; COPII vesicle coating
Parent terms: is a vesicle coat assembly; is a protein-containing complex assembly; part of COPII-coated vesicle budding
